# DDR1 (discoidin domain receptor tyrosine kinase 1)

Organism: Homo sapiens
Source: KEA3, mentha library
Content: binding partners from mentha

Interacting proteins (23):
TTR COL1A2 IRS1 MOV10 NXF1 HSP90AA1 NCK2 UBQLN2 MAPK6 TNFRSF10B TM4SF1 CDC37 COL3A1 SNAPIN SHC1 RGS2 BEND5 CDH2 PTPN11 COL1A1 NUDT3 CDH1 SNRNP40
